PLPP1 (Homo sapiens): relations recorded in MSigDB transcription factor motif sets

PLPP1 has its expression controlled by GFI1; HNF1A; MAZ; MYOG; POU2F1; VSX1.